Organism: Gallus gallus
Source: Gene Ontology annotations
Aspect: molecular function
Evidence codes: IBA biological aspect of ancestor; IEA electronic annotation

Genes annotated directly (2):
- IFT70A (intraflagellar transport 70A): enables, IBA
- KATNIP (katanin interacting protein): enables, IEA

GO term: intraciliary transport particle B binding
Binding to an intraciliary transport particle B (IFT B) complex.
Identifier: GO:0120170
Synonyms: intraciliary transport complex B binding; intraflagellar transport complex B binding; intraflagellar transport particle B binding
Parent terms: is a protein-containing complex binding
